CUMENE
Homo sapiens, DSigDB

Evidence: PubChem bioassay activity

Targets (1):
- HSPB1 (heat shock protein family B (small) member 1): Ratio Potency (uM) 59.2766 uM
